protein import into nucleus (GO:0006606)
Mus musculus, miEAA, GO Annotations indirect mature

microRNAs (194):
mmu-let-7a-5p mmu-let-7b-5p mmu-let-7c-5p mmu-let-7d-5p mmu-let-7e-5p mmu-let-7f-5p mmu-let-7g-5p mmu-let-7i-5p mmu-miR-101a-3p mmu-miR-103-3p mmu-miR-106a-5p mmu-miR-106b-5p mmu-miR-10b-5p mmu-miR-1187 mmu-miR-1192 mmu-miR-1198-5p mmu-miR-1199-5p mmu-miR-124-3p mmu-miR-125a-3p mmu-miR-125a-5p mmu-miR-125b-5p mmu-miR-1264-3p mmu-miR-126a-5p mmu-miR-128-3p mmu-miR-129-5p
mmu-miR-135a-5p mmu-miR-135b-5p mmu-miR-136-5p mmu-miR-137-3p mmu-miR-138-5p mmu-miR-139-5p mmu-miR-141-3p mmu-miR-142a-3p mmu-miR-142a-5p mmu-miR-146a-3p mmu-miR-146a-5p mmu-miR-146b-5p mmu-miR-149-5p mmu-miR-150-5p mmu-miR-155-5p mmu-miR-15a-5p mmu-miR-17-3p mmu-miR-17-5p mmu-miR-181a-5p mmu-miR-182-5p mmu-miR-186-5p mmu-miR-188-3p mmu-miR-1894-5p mmu-miR-190a-5p mmu-miR-1912-3p
mmu-miR-1948-3p mmu-miR-1961 mmu-miR-199a-3p mmu-miR-19b-3p mmu-miR-1a-3p mmu-miR-1b-5p mmu-miR-205-5p mmu-miR-206-3p mmu-miR-208a-5p mmu-miR-20a-5p mmu-miR-210-3p mmu-miR-214-3p mmu-miR-223-3p mmu-miR-24-3p mmu-miR-26a-5p mmu-miR-26b-5p mmu-miR-27b-3p mmu-miR-291a-3p mmu-miR-291b-3p mmu-miR-294-3p mmu-miR-295-3p mmu-miR-297a-5p mmu-miR-297b-3p mmu-miR-29b-1-5p mmu-miR-301b-3p
mmu-miR-302d-3p mmu-miR-3057-3p mmu-miR-3062-5p mmu-miR-3070-2-3p mmu-miR-3070-3p mmu-miR-3072-3p mmu-miR-3082-5p mmu-miR-3095-5p mmu-miR-3097-3p mmu-miR-3097-5p mmu-miR-30a-5p mmu-miR-30b-5p mmu-miR-30c-5p mmu-miR-30d-5p mmu-miR-30e-5p mmu-miR-3105-5p mmu-miR-3109-3p mmu-miR-324-3p mmu-miR-324-5p mmu-miR-326-3p mmu-miR-329-3p mmu-miR-335-3p mmu-miR-335-5p mmu-miR-340-5p mmu-miR-342-3p
mmu-miR-342-5p mmu-miR-344d-3p mmu-miR-344e-3p mmu-miR-3471 mmu-miR-3473c mmu-miR-3473d mmu-miR-34a-3p mmu-miR-34a-5p mmu-miR-34b-5p mmu-miR-34c-5p mmu-miR-351-5p mmu-miR-361-5p mmu-miR-362-3p mmu-miR-362-5p mmu-miR-363-5p mmu-miR-376b-3p mmu-miR-377-3p mmu-miR-380-3p mmu-miR-381-3p mmu-miR-384-5p mmu-miR-3963 mmu-miR-410-3p mmu-miR-425-5p mmu-miR-449a-5p mmu-miR-451a
mmu-miR-466a-3p mmu-miR-466a-5p mmu-miR-466b-3p mmu-miR-466c-3p mmu-miR-466d-3p mmu-miR-466d-5p mmu-miR-466e-3p mmu-miR-466e-5p mmu-miR-466f-3p mmu-miR-466h-5p mmu-miR-466i-3p mmu-miR-466i-5p mmu-miR-466j mmu-miR-466k mmu-miR-466l-3p mmu-miR-466l-5p mmu-miR-466m-3p mmu-miR-466m-5p mmu-miR-466n-3p mmu-miR-466n-5p mmu-miR-466o-3p mmu-miR-466p-3p mmu-miR-466p-5p mmu-miR-466q mmu-miR-467f
mmu-miR-467g mmu-miR-487b-3p mmu-miR-495-3p mmu-miR-496a-3p mmu-miR-499-5p mmu-miR-501-5p mmu-miR-5098 mmu-miR-511-3p mmu-miR-5110 mmu-miR-5135 mmu-miR-539-3p mmu-miR-539-5p mmu-miR-541-5p mmu-miR-543-3p mmu-miR-582-3p mmu-miR-582-5p mmu-miR-590-3p mmu-miR-665-3p mmu-miR-668-3p mmu-miR-669a-3-3p mmu-miR-669a-3p mmu-miR-669c-3p mmu-miR-669d-5p mmu-miR-669f-3p mmu-miR-669m-3p
mmu-miR-669m-5p mmu-miR-669o-3p mmu-miR-671-5p mmu-miR-674-5p mmu-miR-686 mmu-miR-687 mmu-miR-692 mmu-miR-709 mmu-miR-717 mmu-miR-741-3p mmu-miR-758-3p mmu-miR-762 mmu-miR-7a-5p mmu-miR-7b-5p mmu-miR-873a-5p mmu-miR-881-3p mmu-miR-9-5p mmu-miR-93-5p mmu-miR-98-5p
